Organism: Homo sapiens
Source: Harmonizome dataset Pathway Commons Protein-Protein Interactions
Set type: interacting protein
Association: protein-protein associations from low-throughput or high-throughput protein-protein interaction data
Measurement: association by data aggregation

Genes (7):
- APP (amyloid beta precursor protein)
- DEPTOR (DEP domain containing MTOR interacting protein)
- FCHSD2 (FCH and double SH3 domains 2)
- PSEN2 (presenilin 2)
- RCC1 (regulator of chromosome condensation 1)
- SKP2 (S-phase kinase associated protein 2)
- UBC (ubiquitin C)

Gene list: CHKA
choline kinase alpha. The major pathway for the biosynthesis of phosphatidylcholine occurs via the CDP-choline pathway. The protein encoded by this gene is the initial enzyme in the sequence and may play a regulatory role. The encoded protein also catalyzes the phosphorylation of ethanolamine. Two transcript variants encoding different isoforms have been found for this gene. [provided by RefSeq, Jul 2008] (NCBI Entrez Gene Database, 1119)
Link: http://www.ncbi.nlm.nih.gov/gene/1119
